# U1 snRNP binding

Organism: Drosophila melanogaster
Source: Gene Ontology annotations
Aspect: molecular function
Evidence codes: IBA biological aspect of ancestor; IDA direct assay

Binding to a U1 small nuclear ribonucleoprotein particle.

Genes annotated directly (2):
- Caper (caper): enables, IBA
- Arglu1 (Arginine and glutamate rich 1): enables, IDA PMID:36533631

Identifier: GO:1990446
Parent terms: is a snRNP binding
